GO term: regulation of release of sequestered calcium ion into cytosol by sarcoplasmic reticulum
Species: Sus scrofa
Database: Gene Ontology annotations
Description: Any process that modulates the rate, frequency or extent of release of sequestered calcium ion into cytosol by the sarcoplasmic reticulum, the process in which the release of sequestered calcium ion by sarcoplasmic reticulum into cytosol occurs via calcium release channels.
Identifier: GO:0010880
Parent terms: is a regulation of release of sequestered calcium ion into cytosol
Regulates: regulates release of sequestered calcium ion into cytosol by sarcoplasmic reticulum
Child terms with annotated genes: regulation of cardiac muscle contraction by regulation of the release of sequestered calcium ion (6); regulation of skeletal muscle contraction by regulation of release of sequestered calcium ion (1)
Aspect: biological process
Evidence codes: IBA biological aspect of ancestor; IEA electronic annotation

Genes annotated directly (2):
- AKAP6 (A-kinase anchoring protein 6): involved in, IBA
- TRDN (triadin): involved in, IBA

Genes annotated directly: involved in, IEA (5):
- FKBP1B (FKBP prolyl isomerase 1B)
- CASQ2 (calsequestrin 2)
- CLIC2 (chloride intracellular channel 2)
- HRC (histidine rich calcium binding protein)
- SRI (sorcin)

Further genes annotated to more specific terms (4):
- CASQ1 (calsequestrin 1)
- ANK2 (ankyrin 2)
- FKBP1A (FKBP prolyl isomerase 1A)
- RYR2 (ryanodine receptor 2)
